Organism: Homo sapiens
Source: Harmonizome dataset GO Biological Process Annotations 2025
Set type: biological process
Association: gene-biological process associations from curated gene annotations
Measurement: association by literature curation

Genes (42):
- HLA-DRB5 (major histocompatibility complex, class II, DR beta 5)
- GPR151 (G protein-coupled receptor 151)
- HLA-G (major histocompatibility complex, class I, G)
- AKR1C1 (aldo-keto reductase family 1 member C1)
- HLA-DRB4 (major histocompatibility complex, class II, DR beta 4)
- RSAD2 (radical S-adenosyl methionine domain containing 2)
- FCAR (Fc alpha receptor)
- MIA3 (MIA SH3 domain ER export factor 3)
- B2M (beta-2-microglobulin)
- C8B (complement C8 beta chain)
- IFNL1 (interferon lambda 1)
- TNFSF18 (TNF superfamily member 18)
- CLSTN1 (calsyntenin 1)
- LILRB2 (leukocyte immunoglobulin like receptor B2)
- PIK3CB (phosphatidylinositol-4,5-bisphosphate 3-kinase catalytic subunit beta)
- VEGFA (vascular endothelial growth factor A)
- TGFB2 (transforming growth factor beta 2)
- PLA2G1B (phospholipase A2 group IB)
- HLA-DQB2 (major histocompatibility complex, class II, DQ beta 2)
- MADCAM1 (mucosal vascular addressin cell adhesion molecule 1)
- HLA-DMB (major histocompatibility complex, class II, DM beta)
- LGALS9 (galectin 9)
- HLA-DOB (major histocompatibility complex, class II, DO beta)
- HLA-DMA (major histocompatibility complex, class II, DM alpha)
- HLA-DQA1 (major histocompatibility complex, class II, DQ alpha 1)
- HLA-DRB1 (major histocompatibility complex, class II, DR beta 1)
- TNFRSF18 (TNF receptor superfamily member 18)
- HLA-DOA (major histocompatibility complex, class II, DO alpha)
- C8A (complement C8 alpha chain)
- HCAR2 (hydroxycarboxylic acid receptor 2)
- ZP3 (zona pellucida glycoprotein 3)
- HLA-DRB3 (major histocompatibility complex, class II, DR beta 3)
- PSMA7 (proteasome 20S subunit alpha 7)
- NCKAP1L (NCK associated protein 1 like)
- CXCL10 (C-X-C motif chemokine ligand 10)
- C8G (complement C8 gamma chain)
- AQP3 (aquaporin 3 (Gill blood group))
- HLA-DPA1 (major histocompatibility complex, class II, DP alpha 1)
- CFP (complement factor properdin)
- HLA-DQA2 (major histocompatibility complex, class II, DQ alpha 2)
- HLA-DRA (major histocompatibility complex, class II, DR alpha)
- IL15 (interleukin 15)

Gene list: positive regulation of immune system process
Any process that activates or increases the frequency, rate, or extent of an immune system process. (Gene Ontology, GO_0002684)
Link: http://amigo.geneontology.org/amigo/term/GO:0002684
